# Macrophage, Skin, Cutaneous Squamous Cell Carcinoma

Organism: Homo sapiens
Source: CellMarker 2.0
Tissue: Skin
Condition: Cutaneous Squamous Cell Carcinoma

Marker genes (6):
- H2-M2: experiment (PMID 34183355)
- CX3CR1 (C-X3-C motif chemokine receptor 1): experiment (PMID 34183355)
- Ly6c1: experiment (PMID 34183355)
- LY6G6C (lymphocyte antigen 6 family member G6C): experiment (PMID 34183355)
- CSF1R (colony stimulating factor 1 receptor): experiment (PMID 34183355)
- ITGAX (integrin subunit alpha X): experiment (PMID 34183355)

Cell Ontology: CL:0000235
Papers: The CD200-CD200R Axis Promotes Squamous Cell Carcinoma Metastasis via Regulation of Cathepsin K. Cancer research 2021 (PMID 34183355)
